inositol-1,3,4,5-tetrakisphosphate 5-phosphatase activity
Rattus norvegicus, Gene Ontology annotations

Catalysis of the reaction: 1D-myo-inositol 1,3,4,5-tetrakisphosphate + H2O = 1D-myo-inositol 1,3,4-trisphosphate + phosphate.

Identifier: GO:0052659
Synonyms: D-myo-inositol (1,3,4,5)-polyphosphate 5-phosphatase activity; Ins(1,3,4,5)P(4) 5-phosphatase activity; Ins(1,3,4,5)P4 5-phosphatase activity
Parent terms: is a inositol-polyphosphate 5-phosphatase activity; is a inositol tetrakisphosphate phosphatase activity
Aspect: molecular function
Evidence codes: EXP inferred from experiment; IDA direct assay; IEA electronic annotation; ISO sequence orthology; ISS sequence or structural similarity

Genes annotated directly (7):
- Inpp5k (inositol polyphosphate-5-phosphatase K): enables, ISO
- Ocrl (OCRL, inositol polyphosphate-5-phosphatase): enables, ISS; IEA; ISO
- Inpp5j (inositol polyphosphate-5-phosphatase J): enables, IEA
- Synj2 (synaptojanin 2): enables, IDA PMID:9388224; IEA
- Inpp5d (inositol polyphosphate-5-phosphatase D): enables, ISS; IEA; ISO
- Inpp5a (inositol polyphosphate-5-phosphatase A): enables, EXP PMID:8626616; IEA; ISO
- Synj1 (synaptojanin 1): enables, IEA
